# opsonin binding (GO:0001846)

Organism: Mus musculus
Source: miEAA, GO Annotations indirect mature

microRNAs (33):
- mmu-miR-1188-5p
- mmu-miR-1190
- mmu-miR-15a-5p
- mmu-miR-15b-5p
- mmu-miR-16-5p
- mmu-miR-1906
- mmu-miR-1907
- mmu-miR-195a-5p
- mmu-miR-1968-5p
- mmu-miR-207
- mmu-miR-214-3p
- mmu-miR-322-5p
- mmu-miR-323-5p
- mmu-miR-329-3p
- mmu-miR-342-3p
- mmu-miR-343
- mmu-miR-3473c
- mmu-miR-362-3p
- mmu-miR-377-3p
- mmu-miR-466d-5p
- mmu-miR-466h-5p
- mmu-miR-466i-3p
- mmu-miR-466i-5p
- mmu-miR-466j
- mmu-miR-466k
- mmu-miR-466l-5p
- mmu-miR-466m-5p
- mmu-miR-466n-5p
- mmu-miR-497a-5p
- mmu-miR-669m-5p
- mmu-miR-698-3p
- mmu-miR-761
- mmu-miR-883a-5p
